Organism: Homo sapiens
Source: Enrichr library UK Biobank GWAS v1 (part 2 of 2)
Set type: genes mapped to variants associated with a trait
Resource: https://www.ukbiobank.ac.uk/tag/gwas/

Genes, continued:
MEX3C, MFHAS1, MFSD11, MGAM, MGAT4A, MGAT4C, MGAT5, MGAT5B, MGLL, MGMT, MGP, MGST1, MICAL3, MICU3, MID1, MID1IP1, MIER3, MIMS1, MINAR2, MINDY3, MINPP1, MIR1915HG, MIR646HG, MIS18BP1, MISO1,
MITD1, MITF, MKI67, MKKS, MLIP, MLPH, MLXIP, MMADHC, MME, MMP10, MMP16, MMUT, MN1, MNAT1, MOB2, MOB3B, MOK, MORC1, MOSPD2, MOXD1, MPDZ, MPL, MPP7, MPPED1, MPPED2,
MPRIP, MPZL1, MPZL2, MREG, MRGPRX1, MRM2, MROH1, MROH9, MRPL1, MRPL11, MRPL36, MRPL39, MRPL54, MRPS18A, MRPS6, MRPS9, MRRF, MS4A4A, MSI2, MSL3, MSR1, MSRA, MSRB3, MSTN, MSX2,
MTA1, MTAP, MTARC1, MTBP, MTDH, MTHFD2L, MTMR8, MTNR1A, MTRNR2L1, MTRNR2L11, MTRNR2L12, MTRNR2L13, MTRNR2L7, MTRNR2L9, MTUS2, MTX2, MUC16, MUC19, MVB12B, MX1, MXRA5, MYB, MYBPH, MYC, MYCBPAP,
MYCN, MYEOV, MYH15, MYH4, MYLIP, MYO10, MYO16, MYO18B, MYO1D, MYO3A, MYO3B, MYO5C, MYO6, MYO7B, MYOCD, MYRIP, MYSM1, MYT1L, MZT1, N4BP2, NAALADL2, NABP1, NACC2, NADK, NAF1,
NALCN, NALF1, NALF2, NAMPTP1, NANOS1, NAP1L3, NAT2, NAV2, NAV3, NAXD, NBAS, NBEA, NBEAL1, NCALD, NCAM1, NCAM2, NCAPH, NCKAP5, NCOA1, NCOA2, NCOR2, NCS1, NDEL1, NDFIP2, NDUFA8,
NDUFAF6, NDUFB7, NDUFV1, NDUFV2, NEBL, NECTIN1, NECTIN3, NEDD4L, NEDD9, NEFM, NEGR1, NEK1, NEK10, NEK7, NELL1, NEMP2, NEO1, NES, NEURL1B, NEUROD1, NEXMIF, NFAT5, NFATC2, NFATC3, NFE2L2,
NFE2L3, NFIA, NFKB1, NFKBIZ, NFRKB, NGDN, NGEF, NGF, NHLH2, NHS, NHSL1, NIBAN1, NIBAN2, NID2, NIM1K, NIPAL2, NIPAL3, NIPBL, NKAIN2, NKAIN3, NKX6-1, NLGN1, NLGN4X, NLK, NLRC4,
NLRP1, NLRP5, NLRP8, NMBR, NMD3, NMNAT3, NMRK1, NMT2, NMUR1, NMUR2, NNT, NOC2L, NOL4, NOMO3, NOS1, NOS3, NOVA1, NOX3, NOX4, NPAP1, NPAS3, NPFFR2, NPHP1, NPHP4, NPHS2,
NPIPB11, NPR3, NPSR1, NPTN, NPVF, NR0B1, NR1D1, NR2C1, NR2C2, NR2F1, NR3C1, NR3C2, NR4A2, NR5A2, NR6A1, NRCAM, NRF1, NRG1, NRG3, NRG4, NRIP1, NRP1, NRP2, NRROS, NRSN1,
NRXN1, NRXN2, NRXN3, NSD2, NSMCE2, NSUN3, NT5C1A, NT5C1B, NT5E, NTM, NTMT1, NTMT2, NTN1, NTN4, NTNG1, NTRK3, NTSR2, NUAK1, NUCB2, NUDT12, NUDT7, NUF2, NUFIP1, NUFIP2, NUMB,
NUP214, NUP35, NUPR2, NUS1, NWD2, NXF3, NXF5, NXNL2, NXPE4, NXPH1, NXPH2, NXT2, NYAP2, NYX, OBSCN-AS1, OCIAD1, OCIAD2, OCM2, OCRL, ODF4, OFCC1, OGFRL1, OLFM3, OLFM4, OLFML1,
OLFML3, OMA1, ONECUT1, OPA1, OPA3, OPCML, OPHN1, OPN4, OPRM1, OR10A5, OR10G9, OR10H4, OR10S1, OR10W1, OR13D1, OR13H1, OR14I1, OR1M1, OR1S2, OR2F1, OR2K2, OR2M5, OR2V2, OR4A5, OR4C15,
OR4D1, OR4D11, OR52A1, OR5M10, OR6B3, OR6C2, OR6K6, OR6T1, OR8B12, ORC2, OSBPL8, OSMR, OSTN, OTOGL, OTOL1, OTOP1, OTUD7A, OVGP1, OXA1L, OXR1, OXSR1, P2RY12, P2RY2, PABIR3, PABPC4L,
PABPC5, PACRG, PADI2, PAGE4, PAGE5, PAK3, PAK5, PALLD, PALM2AKAP2, PALS2, PAM, PAMR1, PANK2, PAPOLG, PAPPA, PAPPA2, PAPSS2, PAQR3, PAQR4, PARD3, PARD3B, PARD6B, PARM1, PARN, PARP11,
PARP14, PARP15, PARP4, PARP8, PASD1, PATZ1, PAWR, PAX1, PAX3, PAX7, PAX9, PBX1, PBX3, PC, PCBD1, PCCA, PCDH10, PCDH11X, PCDH15, PCDH18, PCDH19, PCDH20, PCDH7, PCDH9, PCDHAC2,
PCGF5, PCLO, PCSK1, PCSK1N, PCSK5, PCSK6, PCTP, PDCD1LG2, PDCD6IP, PDCL3, PDE10A, PDE11A, PDE1A, PDE1C, PDE3A, PDE4B, PDE4C, PDE4D, PDE7B, PDE8B, PDGFC, PDGFD, PDGFRA, PDGFRL, PDHA2,
PDLIM4, PDLIM5, PDPN, PDS5B, PDSS1, PDZK1, PDZRN3, PDZRN4, PEBP4, PELI1, PELI2, PET100, PEX14, PEX2, PEX3, PEX5L, PFDN4, PFKFB3, PFKP, PFN2, PGAP6, PGC, PGRMC2, PHACTR1, PHC1,
PHEX, PHF11, PHF14, PHF21B, PHF3, PHF6, PHIP, PHKA2, PHKB, PHLPP1, PHOX2B, PHYH, PHYHIPL, PI16, PI4K2B, PIAS1, PIBF1, PID1, PIEZO2, PIGN, PIK3AP1, PIK3C2G, PIK3C3, PIK3CA, PIK3CB,
PIKFYVE, PIN4, PIP4P2, PIP5K1B, PITPNB, PITPNC1, PITRM1, PITX2, PIWIL1, PIWIL2, PIWIL4, PJA1, PKHD1, PKIA, PKIB, PKN2, PKNOX2, PKP2, PKP4, PLA2G2C, PLA2G4A, PLA2G6, PLAU, PLCB1, PLCD3,
PLCG2, PLCL1, PLCL2, PLCXD2, PLCXD3, PLD5, PLEKHF1, PLEKHG1, PLEKHG4B, PLEKHM2, PLG, PLGLB1, PLK2, PLPP3, PLPP4, PLS3, PLSCR5, PLXDC1, PLXDC2, PLXNA1, PLXNA2, PLXNA4, PLXNC1, PMAIP1, PMEPA1,
PMFBP1, PMP22, PNLIP, PNLIPRP3, PNPLA4, PNPT1, PNRC1, POF1B, POFUT3, POGK, POLE, POLE2, POLI, POLK, POLQ, POLR1F, POLR2M, POM121L12, POMGNT2, POMP, POR, POT1, POTEC, POU1F1, POU3F2,
POU3F3, POU3F4, POU4F1, POU5F1B, POU6F2, PPARG, PPARGC1A, PPARGC1B, PPDPFL, PPEF1, PPFIA2, PPFIBP1, PPHLN1, PPIAL4G, PPM1A, PPM1E, PPM1H, PPP1CB, PPP1R13B, PPP1R14C, PPP1R1C, PPP1R21, PPP1R26, PPP1R9A, PPP2R2B,
PPP2R3A, PPP3CA, PPP4R3A, PPP4R3B, PRAMEF12, PRCP, PRDM1, PRDM11, PRDM15, PRDM16, PRDM2, PRDM6, PRDX4, PRELID2, PREP, PREX1, PRH2, PRICKLE1, PRIM2, PRKAR1B, PRKCA, PRKCE, PRKCH, PRKCI, PRKD1,
PRKDC, PRKG1, PRKG2, PRKN, PRL, PRMT3, PRMT6, PRNT, PROK2, PRORP, PROS1, PROX1, PRPF38B, PRR16, PRR20A, PRR20E, PRR23E, PRR32, PRR34, PRR5L, PRRC1, PRRC2B, PRRG1, PRRX1, PRSS35,
PRSS48, PRTFDC1, PRTG, PRUNE2, PSAPL1, PSAT1, PSD3, PSEN1, PSEN2, PSG9, PSMD14, PSMD7, PTBP2, PTCH1, PTCHD1, PTCHD3, PTCHD4, PTDSS1, PTER, PTGER4, PTGFR, PTGFRN, PTH2R, PTK2, PTN,
PTP4A2, PTP4A3, PTPDC1, PTPN12, PTPN20, PTPN3, PTPN4, PTPRA, PTPRC, PTPRD, PTPRG, PTPRK, PTPRM, PTPRN2, PTPRQ, PTPRR, PTPRT, PTPRU, PUS7, PWWP3B, PXDNL, QKI, QRFPR, QRSL1, QTGAL,
QTMAN, RAB11FIP2, RAB11FIP5, RAB20, RAB28, RAB33A, RAB38, RAB3B, RAB3GAP2, RAB40A, RAB5A, RAB5B, RAB6C, RABGAP1L, RABGGTB, RAD23B, RAD51, RAD51AP1, RAD51AP2, RAD51B, RAD52, RAD54B, RADIL, RAET1L, RAI14,
RALBP1, RALGAPA2, RALGPS1, RALGPS2, RALYL, RANBP17, RANBP3L, RANBP9, RAP1GAP, RAP1GAP2, RAP2A, RAP2B, RAPGEF2, RAPGEF4, RAPGEF5, RARB, RASA2, RASA3, RASEF, RASGEF1B, RASGRF1, RASGRF2, RASGRP3, RASIP1, RASL12,
RASSF4, RAVER2, RB1CC1, RBBP6, RBBP8, RBBP8NL, RBFOX1, RBFOX3, RBM24, RBM26, RBM43, RBM46, RBM6, RBMS1, RBMS3, RBP1, RC3H2, RCAN1, RCAN2, RCBTB2, RCL1, RCN1, RCOR3, RDH14, REDIC1,
REEP3, REG3G, REG4, RELN, REN, RERE, RERG, RERGL, REST, RET, REV3L, REXO1, RFC1, RFK, RFPL1, RFPL4B, RFT1, RFX3, RFX4, RFX7, RFX8, RFXAP, RGCC, RGMA, RGMB,
RGPD3, RGPD4, RGPD5, RGS12, RGS18, RGS2, RGS4, RGS6, RGS7, RGS8, RGS9, RHOBTB1, RHOJ, RICTOR, RIF1, RIMKLB, RIMS1, RIMS2, RIMS4, RIN2, RIN3, RIPK2, RIPOR1, RIPOR2, RIT2,
RMDN2, RMND5A, RND3, RNF11, RNF130, RNF138, RNF144A, RNF144B, RNF149, RNF150, RNF152, RNF180, RNF207, RNF220, RNF32-DT, RNF38, RNF4, RNF41, RNGTT, RNLS, ROBO1, ROBO2, ROCK2, ROR1, ROR2,
RORA, RORB, RP1L1, RPA1, RPA3, RPA4, RPAP3, RPGR, RPH3A, RPH3AL, RPL34, RPL38, RPLP1, RPRM, RPS6KA2, RPS6KA3, RPS6KA5, RPS7, RPS9, RPTOR, RRAGB, RRAGC, RRBP1, RREB1, RRM1,
RRP12, RRS1, RSF1, RSPO2, RSPO3, RSPO4, RSU1, RTL5, RTN1, RTN4, RTTN, RUNDC3B, RUNX1, RUNX1T1, RUNX2, RXFP1, RXFP2, RXRA, RXRG, RYR2, RYR3, S100B, S1PR2, SALL3, SALL4,
SAMD13, SAMD5, SAMM50, SAMSN1, SAMTOR, SAP18, SASH1, SASS6, SATB1, SATB2, SATL1, SAXO1, SAXO6, SBF1, SBF2, SCAF11, SCAF8, SCARB1, SCCPDH, SCEL, SCFD1, SCFD2, SCG2, SCG3, SCG5,
SCGN, SCHIP1, SCIN, SCMH1, SCN10A, SCN2A, SCN8A, SCN9A, SCNN1B, SCP2D1-AS1, SDC2, SDCCAG8, SDHAF1, SDHAF3, SDK1, SDK2, SDR16C5, SDSL, SEC11A, SEC16B, SEC23A, SEC23IP, SEC61B, SEC61G, SEL1L,
SEL1L2, SELENBP1, SEM1, SEMA3C, SEMA3D, SEMA3E, SEMA4A, SEMA4D, SEMA5A, SEMA6A, SENP5, SENP7, SEPTIN9, SERGEF, SERINC2, SERINC5, SERPINA11, SERPINB10, SERPINB6, SERPINB8, SERPINE2, SESN1, SESN3, SETBP1, SETD2,
SETMAR, SETX, SEZ6, SF3B5, SFMBT2, SFRP2, SFT2D1, SFXN1, SGCD, SGCG, SGCZ, SGK1, SGMS1, SGMS2, SGO1, SGSM2, SGTA, SH2D4B, SH3BGRL, SH3BP1, SH3BP4, SH3GL2, SH3GL3, SH3PXD2A, SH3RF1,
SH3RF3, SHANK1, SHANK2, SHB, SHCBP1, SHISA6, SHISA9, SHLD2, SHQ1, SHROOM4, SHTN1, SI, SIGLEC1, SIGLEC11, SIGLECL1, SIN3A, SINHCAF, SIPA1L1, SIPA1L2, SIPA1L3, SIRPD, SIRPG, SIX2, SKI, SKOR2,
SKP2, SLC10A2, SLC12A2, SLC12A3, SLC12A9, SLC13A1, SLC14A2, SLC16A1, SLC16A7, SLC17A5, SLC18A1, SLC19A2, SLC1A4, SLC22A1, SLC22A15, SLC22A23, SLC22A24, SLC22A8, SLC24A2, SLC24A3, SLC25A13, SLC25A21-AS1, SLC25A26, SLC25A27, SLC25A33,
SLC25A36, SLC25A37, SLC26A9, SLC27A2, SLC28A3, SLC29A3, SLC2A10, SLC2A12, SLC2A13, SLC2A14, SLC2A4, SLC30A5, SLC30A7, SLC30A8, SLC34A1, SLC35B3, SLC35E4, SLC35F1, SLC35F3, SLC35G1, SLC36A4, SLC37A2, SLC38A11, SLC38A12, SLC38A2,
SLC38A9, SLC39A10, SLC39A11, SLC39A12, SLC39A8, SLC39A9, SLC40A1, SLC44A1, SLC46A2, SLC4A3, SLC4A4, SLC52A3, SLC5A1, SLC5A8, SLC60A1, SLC6A14, SLC6A15, SLC6A19, SLC6A6, SLC6A9, SLC71A2, SLC7A1, SLC7A11, SLC7A13, SLC8A1,
SLC8A3, SLC9A3, SLC9A4, SLC9A8, SLC9A9, SLC9B2, SLCO1A2, SLCO1C1, SLCO3A1, SLCO4C1, SLCO5A1, SLF2, SLFN11, SLIT1, SLIT2, SLIT3, SLITRK1, SLITRK2, SLITRK5, SLITRK6, SLMAP, SLX4, SMAD1, SMAD2, SMAD9,
SMAP1, SMAP2, SMARCA1, SMARCA2, SMARCA4, SMARCC1, SMC2, SMC5, SMCHD1, SMG6, SMG7, SMIM10, SMIM18, SMIM19, SMIM20, SMOC1, SMOC2, SMPDL3A, SMU1, SMYD1, SMYD2, SMYD3, SNCA, SNED1, SNRPB2,
SNRPE, SNRPN, SNTG1, SNTN, SNX10, SNX12, SNX13, SNX16, SNX19, SNX29, SNX32, SNX7, SOBP, SOCS5, SOHLH2, SORBS2, SORCS1, SORCS3, SORL1, SOS1, SOX1, SOX11, SOX14, SOX17, SOX2,
SOX4, SOX5, SOX6, SP100, SP3, SP4, SPACA1, SPAG16, SPAG17, SPAG4, SPAM1, SPANXN1, SPANXN4, SPART, SPATA17, SPATA3, SPATA31D1, SPATA31G1, SPATA6, SPATA8, SPATS1, SPATS2, SPATS2L, SPDYC, SPECC1,
SPECC1L, SPEF2, SPHAR, SPHKAP, SPIDR, SPIN4, SPINK7, SPIRE1, SPNS2, SPOCK1, SPOCK3, SPRED1, SPRED2, SPRING1, SPRR1A, SPRY1, SPRY2, SPSB3, SPTBN1, SPTLC3, SPZ1, SQOR, SRBD1, SRC, SRCIN1,
SRD5A1, SRD5A3, SRGAP1, SRGAP3, SRRM3, SRRM4, SRSF12, SSBP2, SSNA1, SSPN, SSTR4, ST18, ST3GAL1, ST3GAL5, ST6GAL1, ST6GAL2, ST6GALNAC3, ST6GALNAC5, ST7L, ST8SIA1, ST8SIA4, ST8SIA5, STAB2, STAC, STAG2,
STAMBP, STARD13, STARD3NL, STAT4, STATH, STC1, STC2, STEAP1, STIM2, STK10, STK3, STK31, STK32B, STMN2, STOX1, STPG2, STRN, STS, STT3B, STX17, STX18, STX1B, STXBP5, STXBP6, SUCLA2,
SUCLG1, SUCLG2, SUCNR1, SUDS3, SUGCT, SULF1, SULF2, SULT1A1, SULT6B1, SUN5, SUPT3H, SUPT5H, SURF4, SUSD4, SV2B, SV2C, SVEP1, SVIL, SWAP70, SYAP1, SYBU, SYDE2, SYF2, SYN3, SYNCRIP,
SYNDIG1, SYNE1, SYNE2, SYNGR4, SYNJ1, SYNPO2, SYNPR, SYT1, SYT12, SYT13, SYT14, SYT2, SYT6, SYTL5, TAB3, TAC1, TACC2, TACR1, TACR3, TADA2A, TAF1B, TAF2, TAF4B, TAFA1, TAFA2,
TAFA4, TAFA5, TAGAP, TANGO2, TAOK1, TAPT1, TARS1, TAS2R1, TAS2R43, TBC1D1, TBC1D16, TBC1D19, TBC1D22A, TBC1D29P, TBC1D2B, TBC1D32, TBC1D4, TBC1D5, TBC1D8B, TBCA, TBCC, TBCD, TBCK, TBL1X, TBL1XR1,
TBL3, TBX15, TBX18, TBX20, TBX22, TBX3, TBX4, TBX5, TBXAS1, TCERG1L, TCF12, TCF20, TCF4, TCF7L1, TCF7L2, TCHP, TCOF1, TCP11L1, TDRD15, TDRD3, TEAD1, TECRL, TECTA, TECTB, TEKT4,
TENM1, TENM2, TENM3, TENM4, TENT4A, TENT4B, TENT5A, TENT5D, TEP1, TERF1, TERF2IP, TERT, TESK2, TESMIN, TET2, TET3, TEX11, TEX13A, TEX2, TEX29, TEX36, TEX47, TFAP2C, TFAP2D, TFB2M,
TFEC, TFF1, TFPI, TFR2, TFRC, TGDS, TGFBR2, TGIF2LX, TGM2, TGM6, THADA, THAP9, THBS2, THEM4, THG1L, THRAP3, THRB, THSD4, THSD7A, THSD7B, TIA1, TIAM1, TIAM2, TIFAB, TIMCC,
TJP1, TKTL1, TKTL2, TLCD4, TLCD4-RWDD3, TLE1, TLE3, TLE4, TLK1, TLK2, TLL1, TLN2, TLR9, TM2D1, TM4SF20, TM4SF5, TM7SF3, TMC1, TMC2, TMC3, TMC7, TMCC1, TMCO5A, TMED3, TMED7,
TMEFF2, TMEM106A, TMEM106B, TMEM108, TMEM114, TMEM117, TMEM121, TMEM130, TMEM131, TMEM132A, TMEM132B, TMEM132C, TMEM132D, TMEM158, TMEM161B, TMEM17, TMEM174, TMEM178A, TMEM179, TMEM18, TMEM182, TMEM196, TMEM200C, TMEM202, TMEM209,
TMEM213, TMEM232, TMEM234, TMEM273, TMEM38B, TMEM47, TMEM59, TMEM64, TMEM74, TMEM78, TMLHE, TMOD1, TMPRSS11A, TMPRSS15, TMSB4X, TMTC1, TMTC2, TMX1, TMX4, TNFAIP3, TNFRSF11B, TNFRSF21, TNFRSF8, TNFSF4, TNIK,
TNKS, TNKS2, TNN, TNR, TNRC6A, TNS1, TNS3, TNXB, TOM1L1, TOMM7, TOP1, TOP3B, TOX, TOX3, TP53BP2, TP53INP2, TP63, TPBG, TPD52, TPD52L1, TPH2, TPK1, TPM1, TPP2, TPRG1,
TPRX1, TPRXL, TPTE2, TRAF3, TRAF5, TRAM1L1, TRAPPC10, TRAPPC9, TRARG1, TRDN, TREML4, TRHDE, TRIB1, TRIB2, TRIM2, TRIM36, TRIM42, TRIM44, TRIM5, TRIM61, TRIM66, TRIM68, TRIM71, TRIML1, TRIO,
TRIP12, TRIQK, TRMT11, TRPC4, TRPC5, TRPC6, TRPC7, TRPM3, TRPM4, TRPM8, TRPS1, TSC22D1, TSC22D2, TSG101, TSGA13, TSHZ1, TSHZ2, TSLIG3A, TSLP, TSN, TSNARE1, TSPAN11, TSPAN14, TSPAN33, TSPAN8,
TTC14, TTC27, TTC28, TTC29, TTC3, TTC32, TTC34, TTC39B, TTC6, TTC7B, TTC8, TTC9, TTLL10, TTLL6, TTLL7, TTYH2, TUB, TUBAL3, TUBGCP2, TULP4, TUSC1, TUSC3, TUT4, TXLNB, TXNDC16,
TXNDC5, TXNDC8, TXNL1, TYRP1, TYW1, TYW1B, UBA2, UBE2D1, UBE2E2, UBE2E3, UBE2K, UBE2N, UBE2Q1, UBE2R2, UBE2W, UBE3A, UBE3C, UBE4B, UBL4B, UBLCP1, UBR1, UBR5, UBXN11, UBXN2B, UBXN6,
UCHL3, UCK2, UCP2, UGCG, UGGT2, UGT2B17, UGT2B4, UGT8, UHMK1, ULK1, ULK4, UNC13A, UNC13C, UNC5C, UNC5D, UNC79, UNC93B1, UPK3A, UPK3B, UPP2, UQCRFS1, URB2, USH2A, USO1, USP1,
USP12, USP15, USP19, USP24, USP25, USP26, USP36, USP47, USP7, USP9X, USPL1, UST, UTP6, UTRN, UXT, VAPA, VASH1, VAV2, VAV3, VCPIP1, VCX, VCX3A, VEGFC, VGLL3, VGLL4,
VIPAS39, VIPR1, VIPR2, VKORC1L1, VLDLR, VN1R2, VOPP1, VPS13B, VPS13D, VPS29, VPS50, VRK1, VRK2, VSTM2A, VSTM5, VTA1, VWA3A, VWC2, VWC2L, VWF, WARS2, WASF1, WDFY2, WDFY3, WDPCP,
WDR11, WDR25, WDR36, WDR59, WDR7, WDR70, WDR72, WDR82, WDR93, WFDC1, WFDC9, WFS1, WHRN, WIPF1, WNK2, WNK3, WNT4, WNT5B, WSB1, WSCD1, WSCD2, WWC1, WWOX, WWTR1, XCL1,
XIRP2, XPNPEP1, XPO1, XPR1, XRCC2, XRN1, XRN2, XXYLT1, XYLT1, YAP1, YIPF5, YIPF6, YLPM1, YPEL5, YTHDC2, YTHDF3, YWHAQ, ZBBX, ZBTB10, ZBTB16, ZBTB18, ZBTB20, ZBTB40, ZBTB7C, ZC3H12A,
ZC3H12B, ZC3H12D, ZC3H14, ZC3H15, ZC3H18, ZC3H3, ZC3H6, ZC3H7A, ZC4H2, ZCCHC13, ZCCHC17, ZCCHC2, ZCCHC24, ZCCHC7, ZCCHC8, ZCWPW2, ZDHHC13, ZDHHC14, ZDHHC21, ZEB1, ZEB2, ZFAND5, ZFAT, ZFHX3, ZFHX4,
ZFP36L2, ZFP42, ZFP64, ZFPM1, ZFX, ZFYVE21, ZHX2, ZHX3, ZIC1, ZIC3, ZMAT1, ZMAT4, ZMIZ1, ZMYM2, ZMYM4, ZMYND12, ZMYND8, ZNF133, ZNF175, ZNF180, ZNF195, ZNF208, ZNF254, ZNF266, ZNF267,
ZNF273, ZNF274, ZNF277, ZNF280C, ZNF286B, ZNF292, ZNF300, ZNF302, ZNF32, ZNF33B, ZNF341, ZNF35, ZNF365, ZNF385B, ZNF385D, ZNF404, ZNF407, ZNF423, ZNF438, ZNF44, ZNF462, ZNF48, ZNF486, ZNF506, ZNF507,
ZNF510, ZNF518B, ZNF519, ZNF521, ZNF527, ZNF536, ZNF556, ZNF557, ZNF589, ZNF608, ZNF618, ZNF622, ZNF627, ZNF638, ZNF644, ZNF66, ZNF675, ZNF680, ZNF706, ZNF71, ZNF727, ZNF738, ZNF786, ZNF790, ZNF804A,
ZNF83, ZNF831, ZNF836, ZNF85, ZNF853, ZNF860, ZNF879, ZNF90, ZNF91, ZNF98, ZNFX1, ZNG1B, ZNRF2, ZNRF4, ZPLD1, ZRANB3, ZSCAN20, ZSWIM6, ZW10, ZWINT, ZXDA

Set: Distance between home and job workplace 796 raw
